# Vax2 (ventral anterior homeobox 2)

Organism: Mus musculus
Source: DoRothEA, low-confidence levels D and E
Confidence scale: A (highest, curated) to E (lowest, predicted from motifs or co-expression)

Confidence E, positive mode of regulation (426):
1700113H08Rik, 4930562C15Rik, 4933402J07Rik, Abhd8, Abra, Abtb3, Acot1, Acot2, Acot3, Acot5, Actbl2, Adam11, Adam28, Adamts16, Adamts17, Adgrf5, Adgrl2, Adpgk, Agxt2, Aldh1b1, Anapc15, Anapc15-ps, Ankrd40, Aoah, Ap1b1,
Apoc1, Araf, Arfgap2, Arfgef1, Arhgap11a, Arhgap42, Arhgef28, Arhgef3, Arpp21, Art1, Asns, Atg14, Atp6ap2, Bach2, Bank1, BC061212, BC080695, Bcas1, Bcl2l2, Bicd1, Bmal1, Bmp4, Bmp5, Bmpr1b, Bnc2,
Brca1, C130073F10Rik, C87414, C87499, C87977, Cabs1, Cadm2, Carmil1, Cblif, Ccdc120, Ccdc85a, Ccl12, Ccl8, Ccny, Cd9, Cdc37l1, Cdh10, Cdh6, Cecr2, Celf2, Cenph, Cep112, Cep126, Cep290, Cer1,
Chd9, Ckmt1, Clcn5, Cldn17, Clec4d, Cmip, Cngb3, Cnot6l, Cntln, Coxfa4l2, Cpeb1, Cpne2, Cryl1, Csdc2, Csn1s1, Ctif, Ctnnbl1, Daam1, Deaf1, Depdc5, Diaph3, Dmrta2, Dmrtb1, Dnah6, Dnajc21,
Dph5, Dsc1, Dusp11, Dusp14, Dusp26, Dym, Dync1i1, Dzank1, Ecm2, Edar, Egflam, Eif2ak4, Elp2, Emsy, Entpd1, Epg5, Erg, Evl, Fam107b, Fam169a, Fbxo7, Fgfrl1, Fhl2, Filip1, Frem2,
Fto, Gabrb3, Galnt6, Gbe1, Gc, Gck, Gdf3, Gja4, Glis3, Glyat, Glyatl3, Gnas, Gng11, Gng2, Gpbp1l1, Gpr174, Gpr176, Gpr83, Gucy2c, H2-Ob, Hadh, Hapln1, Hesx1, Hif1an, Hnf4a,
Hpx, Ift88, Ino80, Ipo11, Itgbl1, Jmjd1c, Kdm5c, Klhl31, Klhl34, Klhl4, Krt25, Krt28, Krt73, Krtap3-1, Ldlrap1, Lhfpl2, Lin28b, Lipi, Lmo1, Lmo3, Lpar4, Luc7l, Lzts2, Map2k7, Map4k2,
Mapda, Mccc2, Med24, Mettl2, Minpp1, Mmp19, Mpp2, Mrln, Mroh2b, Mrpl38, Mrps30, Ms4a4a, Mterf3, Mthfd2l, Mybbp1a, Myh7b, Myo18a, Myt1l, N4bp2l2, Nadk, Nat1, Nat2, Nat3, Nav2, Ncor1,
Ndufv3, Nedd4l, Nlrc5, Nol4l, Nop14, Ntrk2, Nubp1, Nucb2, Nufip1, Numb, Ofd1, Oog1, Oog2, Oog3, Oog4, Or5ar1, Or5h17, Or5h18, Or5h19, Or5h22, Or5h23, Or5h25, Or5h26, Or8h10, Or8h7,
Or8h8, Or8h9, Or8k16, Or8k17, Or8k18, Or8k20, Or8k21, Or9g4, Orc3, Osbpl9, Otx2, Pabpn1, Palmd, Pan2, Papln, Park7, Parp6, Patj, Pdhb, Pdpr, Phf14, Pik3c2a, Piwil2, Pknox1, Plac9,
Pmaip1, Pmch, Pmepa1, Polr1e, Polr2b, Pom121, Pou6f1, Ppef1, Ppfibp2, Ppp1r36, Ppp6r3, Pramel1, Pramel11, Pramel12, Pramel13, Pramel14, Pramel15, Pramel16, Pramel17, Pramel39-ps, Pramel4, Pramel48, Pramel5, Pramel52-ps, Pramel55,
Pramel6, Pramel7, Prdm1, Prkar1a, Prkch, Prl, Prodh, Ptp4a1, Pum2, Pus10, Pyroxd1, Rab3b, Rab40b, Rad51ap2, Ralgapb, Rbfox1, Rbfox3, Rbm39, Rcan1, Rcan2, Rcbtb2, Rhoh, Ric1, Rigi, Rnf19a,
Rnf216, Rnf43, Rps6ka3, Rtn1, Rufy3, Runx1, S100pbp, Sacs, Scfd1, Scn11a, Sdad1, Sec31a, Serinc2, Serpinb9, Serpinb9b, Serpinb9c, Serpinb9d, Serpinb9e, Serpinb9f, Serpinb9g, Serpinb9h, Sez6l2, Sfn, Sgcg, Shq1,
Skor2, Slc17a1, Slc17a2, Slc1a6, Slc20a2, Slc24a1, Slc35a3, Slc35g1, Slc39a6, Slc8a1, Slf1, Slfn1, Slfn2, Slfn3, Slfn4, Smarcad1, Smc5, Smim7, Sorbs1, Sp7, Spg11, Spmip8, Spocd1, Spryd4, Srm,
Stard3nl, Stk3, Stk38l, Ston1, Sult2b1, Sun5, Syk, Syne2, Tap2, Tas2r119, Tbc1d16, Tbcd, Tbck, Tecrl, Tenm4, Thap7, Thra, Thsd7a, Tle6, Tmem184a, Tmem201, Tmem260, Tmem273, Tmem64, Tmem94,
Tnfrsf9, Tnfsf11, Tnpo1, Tns4, Togaram2, Tox2, Tpcn2, Tph2, Trim39, Trmt9b, Trpm1, Tsc22d1, Ttc23l, Tut7, U2af2, Ubac2, Usp18, Usp48, Usp6nl, Usp7, Utp4, Vrk2, Vwa8, Wdr93, Wfdc10,
Wfdc2, Wls, Xpa, Yipf7, Yme1l1, Ypel2, Zc3h13, Zc3h4, Zc4h2, Zfhx4, Zfp36l1, Zfp410, Zfp457, Zfp488, Zfp595, Zfp638, Zfp738, Zfp784, Zfp865, Zfp953, Zfx, Zfy1, Zfy2, Zmpste24, Zpld1,
Zscan21
